migraine
Homo sapiens, Alliance of Genome Resources disease annotations

A brain disease that is characterized by moderate to severe headaches, nausea, extreme sensitivity to light and sound and intense unilaterial throbbing or pulsing.

Identifier: DOID:6364
Synonyms: abdominal migraine; abdominal migraines; acute confusional migraine; acute confusional migraines; cervical migraine syndrome; cervical migraine syndromes
Parent terms: is a Primary Headache Disorders
Child terms with annotated genes: Stormorken syndrome (2); migraine with aura (14); migraine without aura (4)
Evidence codes: IAGP association of genotype and phenotype; IEA electronic annotation; IEP expression pattern

Associated genes (17):
- CACNA1A (calcium voltage-gated channel subunit alpha1 A): implicated, IAGP PMID:24108129 | implicated via orthology, IEA based on unc-2 (Cel)
- CACNA1B (calcium voltage-gated channel subunit alpha1 B): implicated via orthology, IEA based on unc-2 (Cel)
- CACNA1E (calcium voltage-gated channel subunit alpha1 E): implicated via orthology, IEA based on unc-2 (Cel)
- CALCA (calcitonin related polypeptide alpha): implicated, IAGP PMID:20959432 | marker via orthology, IEA based on Calca (Rno)
- CD40LG (CD40 ligand): marker, IEP PMID:21331754
- EDNRA (endothelin receptor type A): implicated, IAGP PMID:11376172; IAGP
- ESR1 (estrogen receptor 1): implicated, IAGP
- FOS (Fos proto-oncogene, AP-1 transcription factor subunit): marker via orthology, IEA based on Fos (Rno)
- HTR7 (5-hydroxytryptamine receptor 7): implicated via orthology, IEA based on Htr7 (Rno)
- KCNK18 (potassium two pore domain channel subfamily K member 18): implicated, IAGP
- MFN1 (mitofusin 1): marker via orthology, IEA based on Mfn1 (Rno)
- MTHFR (methylenetetrahydrofolate reductase): implicated, IAGP PMID:21635773
- NOS3 (nitric oxide synthase 3): implicated, IAGP PMID:16123422
- NPPB (natriuretic peptide B): marker, IEP PMID:22165670
- PHACTR1 (phosphatase and actin regulator 1): implicated, IAGP PMID:27066539; IAGP PMID:28957430
- TNF (tumor necrosis factor): implicated, IAGP
- TRPV1 (transient receptor potential cation channel subfamily V member 1): implicated, IAGP PMID:22162417

Shown not to apply (2):
- MAOA (monoamine oxidase A): not implicated, IAGP PMID:15088153
- CALCA : not implicated, IAGP PMID:21195698

Further genes annotated to more specific terms (15):
ATP12A, ATP1A1, ATP1A2, ATP1A3, ATP1A4, ATP4A, DBH, DRD2, ENO2, LDLR, ORAI1, S100B, SCN1A, STIM1, TRPV3
